altered reverse cholesterol transport pathway
Rattus norvegicus, Rat Genome Database Pathway Ontology annotations

An impaired pathway of reverse cholesterol transport and efflux can pose a risk for the development of cardiovascular disease. This varies in severity and manifestation depending on which gene in the pathway is affected.

Identifier: PW:0000544
Parent terms: is a altered lipoprotein metabolic pathway; is a reverse cholesterol transport pathway; is a altered cholesterol transport pathway
Evidence codes: ISO sequence orthology

Genes annotated directly (1):
- Abca1 (ATP binding cassette subfamily A member 1): ISO PMID:11086027
